Disease: C9orf72 frontotemporal dementia and/or amyotrophic lateral sclerosis
Species: Rattus norvegicus
Database: Rat Genome Database disease ontology annotations
Description: An amyotrophic lateral sclerosis that has material basis in mutation in the C9ORF72 gene on chromosome 9. It is characterized by adult onset of either frontotemporal dementia and/or amyotrophic lateral sclerosis.
Identifier: DOID:0060213
Synonyms: C9orf72-FTD/ALS; frontotemporal dementia and/or amyotrophic lateral sclerosis 1; FTDALS1
Parent terms: is a Frontotemporal Dementia and/or Amyotrophic Lateral Sclerosis
Evidence codes: ISO sequence orthology

Genes annotated directly (2):
- C9orf72 (C9orf72, member of C9orf72-SMCR8 complex): ISO from OMIM; ISO from ClinVar PMID:25741868
- Sqstm1 (sequestosome 1): ISO from ClinVar PMID:11473345
